TRUNK FAT MASS
Homo sapiens, Enrichr library GWAS Catalog 2025

Set type: genes mapped to variants associated with a trait
Resource: https://www.ebi.ac.uk/gwas

Genes (49):
- ABCA3 (ATP binding cassette subfamily A member 3)
- ABI2 (abl interactor 2)
- ACTR3B (actin related protein 3B)
- ADAM23 (ADAM metallopeptidase domain 23)
- ADCY3 (adenylate cyclase 3)
- ASRGL1 (asparaginase and isoaspartyl peptidase 1)
- CADPS (calcium dependent secretion activator)
- CCDC171 (coiled-coil domain containing 171)
- CENPO (centromere protein O)
- CHST8 (carbohydrate sulfotransferase 8)
- COL22A1 (collagen type XXII alpha 1 chain)
- CXCR5 (C-X-C motif chemokine receptor 5)
- DLG2 (discs large MAGUK scaffold protein 2)
- DLGAP1 (DLG associated protein 1)
- DOCK3 (dedicator of cytokinesis 3)
- ELMO1 (engulfment and cell motility 1)
- EMX1 (empty spiracles homeobox 1)
- FAIM2 (Fas apoptotic inhibitory molecule 2)
- FNDC3A (fibronectin type III domain containing 3A)
- FRMD4B (FERM domain containing 4B)
- FTO (FTO alpha-ketoglutarate dependent dioxygenase)
- GFRA2 (GDNF family receptor alpha 2)
- KCNH7 (potassium voltage-gated channel subfamily H member 7)
- LMX1B (LIM homeobox transcription factor 1 beta)
- LUZP2 (leucine zipper protein 2)
- LYPD6B (LY6/PLAUR domain containing 6B)
- MCTP2 (multiple C2 and transmembrane domain containing 2)
- MED12L (mediator complex subunit 12L)
- MKX (mohawk homeobox)
- NCKAP5L (NCK associated protein 5 like)
- NR2C1 (nuclear receptor subfamily 2 group C member 1)
- NXPH4 (neurexophilin 4)
- PPP3CA (protein phosphatase 3 catalytic subunit alpha)
- PRUNE2 (prune homolog 2 with BCH domain)
- PSD3 (pleckstrin and Sec7 domain containing 3)
- RALYL (RALY RNA binding protein like)
- SCN2A (sodium voltage-gated channel alpha subunit 2)
- SECISBP2 (SECIS binding protein 2)
- SLC35F3 (solute carrier family 35 member F3)
- SMCHD1 (structural maintenance of chromosomes flexible hinge domain containing 1)
- TAF1A (TATA-box binding protein associated factor, RNA polymerase I subunit A)
- THSD4 (thrombospondin type 1 domain containing 4)
- TMEM132D (transmembrane protein 132D)
- TMEM132E (transmembrane protein 132E)
- TTC13 (tetratricopeptide repeat domain 13)
- UNC13C (unc-13 homolog C)
- VPS35L (VPS35 endosomal protein sorting factor like)
- WDR44 (WD repeat domain 44)
- ZC3H18 (zinc finger CCCH-type containing 18)
